# Unfractionatedtesticular cells, Testicle

Organism: Mus musculus
Source: singleCellBase
Tissue: Testicle

Markers, PMID 31964773 (1):
Cyp11a1

Markers, PMID 31964773 (1):
- Acta2 (actin alpha 2, smooth muscle, aorta)

Markers, PMID 31964773 (1):
Igf1

Markers, PMID 31964773 (1):
Dazl

Markers, PMID 31964773 (1):
- Amh (anti-Mullerian hormone)

Markers, PMID 31964773 (1):
Cyp11a1

Markers, PMID 31964773 (1):
Acta2

Markers, PMID 31964773 (1):
Igf1

Markers, PMID 31964773 (1):
- Pecam1 (platelet/endothelial cell adhesion molecule 1)

Markers, PMID 31964773 (1):
Cd68

Markers, PMID 31964773 (1):
- Cnmd (chondromodulin)

Subtypes: Leydig Cells; Pertubular myoids; Stromal cells; Germ cells; Sertoli Cells; Endothelial cellss; Macrophage; Innate lymphocyte
Papers: Single-cell RNAseq analysis of testicular germ and somatic cell development during the perinatal period
